Organism: Canis lupus familiaris
Source: Gene Ontology annotations
Aspect: biological process
Evidence codes: IEA electronic annotation

Genes annotated directly (1):
- ADARB2 (adenosine deaminase RNA specific B2 (inactive)): involved in, IEA

GO term: negative regulation of mRNA modification
Any process that decreases the rate, frequency, or extent of the covalent alteration of one or more nucleotides within an mRNA molecule to produce an mRNA molecule with a sequence that differs from that coded genetically.
Identifier: GO:0090367
Parent terms: is a regulation of mRNA modification; is a negative regulation of mRNA metabolic process
Regulates: negatively regulates mRNA modification
